neuron cell-cell adhesion
Rattus norvegicus, Gene Ontology annotations

The attachment of a neuron to another cell via adhesion molecules.

Identifier: GO:0007158
Synonyms: neuron adhesion; neuronal cell adhesion
Parent terms: is a cell-cell adhesion
Aspect: biological process
Evidence codes: IBA biological aspect of ancestor; IDA direct assay; IEA electronic annotation; ISO sequence orthology; ISS sequence or structural similarity; NAS non-traceable author statement

Genes annotated directly (11):
- Cdk5r1 (cyclin-dependent kinase 5 regulatory subunit 1): involved in, ISS; ISO
- Icam5 (intercellular adhesion molecule 5): involved in, IDA PMID:10741396
- Ret (ret proto-oncogene): involved in, IEA; ISO
- Tnr (tenascin R): acts upstream of or within, ISO
- Nlgn1 (neuroligin 1): involved in, IDA PMID:15797875; NAS PMID:16242404; IEA; ISO
- Astn1 (astrotactin 1): acts upstream of or within, ISO | involved in, IBA
- Nlgn3 (neuroligin 3): involved in, IDA PMID:15797875; IBA; IEA
- Nrxn1 (neurexin 1): involved in, ISO
- Nlgn2 (neuroligin 2): involved in, IDA PMID:15797875; IEA
- Itgal (integrin subunit alpha L): involved in, IEA; ISO
- Itgb2 (integrin subunit beta 2): involved in, IEA; ISO

Complexes and other annotated entities (2):
- NLGN1(-SSA-SSB) - NRXN1-beta(-SS4) complex: involved in, NAS PMID:16242404
- NLGN1(+SSA+SSB) - NRXN1-beta(-SS4) complex: involved in, NAS PMID:16242404
